Organism: Mus musculus
Source: MSigDB 2026.2.Mm, Mammalian Phenotype Ontology

Members (15):
Adamtsl4 Bmp4 Col18a1 Cyb561 Eif3f Fgf7 Foxc1 Jag1 Pitx2 Plekha5 Ppp2r5c Ptpn18 Sema3e Slx4 Snip1

Set: MP_ABNORMAL_PLACEMENT_OF_PUPILS
abnormal location of the pupil so that it is not in the center of the iris
Exact source: MP:0006241
